GO term: protein-disulfide reductase [NAD(P)H] activity
Species: Schizosaccharomyces pombe
Database: Gene Ontology annotations
Description: Catalysis of the reaction: protein-dithiol + NAD(P)+ = protein-disulfide + NAD(P)H + H+.
Identifier: GO:0047134
Synonyms: protein disulfide reductase (NAD(P)H) activity; protein-disulfide reductase (NAD(P)) activity
Parent terms: is a protein-disulfide reductase activity; is a oxidoreductase activity, acting on a sulfur group of donors, NAD(P) as acceptor
Child terms with annotated genes: thioredoxin-disulfide reductase (NADPH) activity (1)
Aspect: molecular function
Evidence codes: IBA biological aspect of ancestor; IEA electronic annotation

Genes annotated directly (1):
- SPOM_SPBC21C3.12C (thioredoxin domain-containing protein): enables, IEA; IBA

Further genes annotated to more specific terms (1):
- trr1 (thioredoxin reductase Trr1)
